hsa-miR-380-5p
Homo sapiens, DIANA-TarBase v9

Targets supported by HITS-CLIP (1707):
APTX, HADHB, NKD1, ADCYAP1R1, STAT4, KCNA1, TTC13, CLASP2, USP9Y, GAPVD1, PIP4K2C, BICD2, PPIF, OSTF1, TRAPPC9, GRIA3, WIPF3, PI4K2A, RNF208, KSR2, MNAT1, KLHL42, GARS1, ABCB9, EPDR1,
MANEA, ROBO2, LUC7L3, SRGAP3, MTX2, TM9SF2, ZNF512, MON2, PEPD, RIPK1, USP16, CDK9, METAP2, SFXN1, HACD2, ZDHHC21, FAM20C, COPS2, RSC1A1, SKIC2, ZNF638, ABCE1, KLF7, ELN, CDKN2AIP,
OSBPL8, UNC80, ALAS1, SYNE1, FTO, DIP2B, EXT2, GRIK3, FOXK1, MDM2, TIAL1, ANAPC2, NALF1, NXPH1, ZFC3H1, OGDH, RARS1, CAMK2G, ZNF639, MCM8, SRSF10, MYORG, PPIG, UBE4B, CREBBP,
CLYBL, SLC2A1, ENSG00000284989, MED10, GDAP2, SRP72, CACNA2D1, HDLBP, ABCA2, KCNAB2, UPRT, TAOK2, SH3PXD2A, TUT7, PSMC5, SEC24D, DNM1, ARMCX1, RHPN2, ZNF595, ARHGAP19, DNAJA2, ARHGAP23, MINK1, SOCS5,
CMPK2, CLCN5, PCDHGC3, DMAC2L, FLII, ANO8, GABRA2, TWNK, ENSG00000276087, CELSR2, EIF5, SLC7A14, FAT3, ENSG00000283782, TULP4, CAMKV, CHCHD3, LRFN2, SCARA3, NCBP1, FXR1, IPO9, TRIB1, ATP8A1, DPP6,
H1-10, SMARCA4, AMD1, GSTO2, UBXN6, SMPD1, RLF, P4HTM, ARSJ, ZC3H15, PHYHIPL, TMEM181, MTMR4, HERC4, UNC13A, H3-3B, KLHDC2, LAMTOR3, TOMM34, ENTPD6, CHD5, CRTC1, KDELR1, DOCK4, RIMKLA,
RGS7, PURA, TNKS2, ETNPPL, SLMAP, ACAT1, CTDSPL2, PTPRT, OLA1, DAPK1, UFSP2, APBA2, SPATS2L, FXYD7, ANKRD13A, DHX9, SREBF2, RALB, DIS3L, SLC7A4, PTDSS1, ATG2B, ECM1, YIPF4, CABIN1,
PIGT, RIT2, VPS4A, NFE2L1, TMEM178B, GTPBP3, MBTPS1, ACTR2, BLTP1, TBCK, PCNX1, HEATR5B, KMT5B, VPS11, SPTLC2, ZNF644, GTF2IRD1, PTK2, PICALM, COPE, PPFIA1, UQCRC2, ARFGEF3, HMGN4, LAMA2,
PRDM2, EZR, RAD54B, TRRAP, SCAMP4, INPP5D, RCOR1, TGM2, LOC128125822, SPTB, HNRNPR, MYADM, STOML2, CNOT4, VCAN, DDX1, LAMB1, SFT2D2, PSMD12, PACRGL, GNAI3, BAZ2B, SLC2A3, CNTNAP1, BRSK2,
NFYA, SLC4A7, ENSG00000258830, ZNF521, PNN, TMEM184B, RTCB, EHD4, GAD2, ZDHHC23, UBQLN1, PRPS1, SMAD2, AKTIP, GNL1, ELOVL6, UFD1, PSMA6, SYT9, FMN1, BMERB1, GRM5, ELAPOR1, GCA, SRRM2,
SNAP47, FZD4, ATP2A2, HYCC2, CASK, DNAJC11, IGF1R, GNB1, HERC1, PIK3IP1, PRRC2C, JUND, RCN1, AMBRA1, RPL13, JAK2, COPA, DYSF, PTP4A1, PCNX2, NUFIP2, SEC22A, CORO1A, NEGR1, RP2,
RNF20, STAM2, SYNPR, PUS1, TMEM106B, KPNA5, ICAM2, EIF4EBP2, PLPPR4, EIF4G3, HMGB2, USP15, ELMO1, TAB3, NCOA2, DCUN1D4, SEC61A1, UBR4, SLC39A6, TMEM126B, SLC44A1, ECI2, USO1, PSMA1, PI4KA,
MTOR, ZNHIT1, ZBTB4, CTTNBP2NL, HSPB1, RAB35, MSI2, NOTCH2, EXOC5, GALNT17, ENY2, MDC1, SYNRG, JADE1, CA2, DNAJC1, AFF2, HIP1, FAM171B, BRAF, APPBP2, GNAQ, SETMAR, UNC79, LCP1,
DNHD1, ANGPTL2, TBC1D9B, MAP1B, PALLD, RHOBTB1, SOCS7, VBP1, EFNA5, SIN3B, HSPD1, CSNK1A1, RORB, TSLIG3B, STARD13, RBP1, MON1A, CLTC, WBP1L, PEX3, MED14, ACTN1, ATXN7, KCNMA1, PEX12,
ARHGAP5, LIFR, EPB41L2, YPEL5, USP10, SEZ6L2, FOXO1, FREM3, TESK1, TAF2, NR2F6, CAPRIN1, ZSWIM6, JARID2, RAB34, LHFPL4, NIPBL, MAPK9, SERBP1, PLPPR5, DBNDD2, BAALC, NAXD, HUWE1, COL4A5,
TP53INP1, CLIP3, CLPTM1, LMBR1L, MARCHF8, ACO1, THOC2, AP2A2, BIVM-ERCC5, TRAPPC2B, CYFIP2, CREB5, SUZ12, CHST6, CIAO1, CCDC82, RASL11B, FAM169A, IDH3G, SLC9B2, TLN1, ZMYM5, LARS1, USP22, TMEM60,
EIF3F, CHST15, ENSG00000288725, RC3H2, MYH9, ZMYND11, GDI1, SLC12A5, TMEM192, GNG7, PADI2, HNRNPUL2, CACNA2D3, COLEC12, CARF, DYNC2H1, TMEM43, RUNX1T1, KPNA1, CBLN4, RXRG, NLGN2, FEM1B, FASTKD1, CSDE1,
EDIL3, H3-5, TSPAN14, SNRPB2, MYO5B, GTF3C1, OLFM2, KDM2A, SPOCK2, HEPACAM, FAM219A, ZBTB20, SLC37A3, YWHAH, SUPT20H, TJP1, RRBP1, IGF2R, AKAP10, ENPP4, SBNO2, MICOS13, HLF, GRIA1, TRIO,
CNKSR2, ENSG00000285942, ANO3, SS18L2, UXS1, BTD, MPPED1, RBPJ, SH3GL2, STOML1, VWF, RAPGEF2, DHX36, ENSG00000288520, DDHD2, PREX1, PLXNB1, CTNNA2, NONO, ABAT, STK39, PDZD7, NACAD, JMY, TRIP11,
IMMT, FGD4, RUNDC1, TRIM3, NCDN, HIF1AN, RDX, FGF13, RPAP2, PTPRA, FNBP4, NUP214, ATP1B1, SIPA1L2, SIK3, HDGFL3, SLIT2, USP9X, CCDC28A, WAPL, GRM1, SH3BGRL, KLHL15, MYH10, ANKRD17,
YOD1, PDE1B, ZFHX3, TTLL11, TAOK1, ENSG00000255508, AAK1, ASH1L, PNMT, ZHX1, MTMR1, GPT2, SMNDC1, CMPK1, TLE4, TOLLIP, KDM6A, ARHGDIA, AQR, FRY, NCOR1, FAT1, PRMT1, USP53, PNRC2,
OGDHL, MTSS1, ZNF285, ENSG00000284292, LYST, ENSG00000260272, NOS1, ESRRG, PALM2AKAP2, EPB41L1, DDI2, ATG2A, PGK1, DOCK10, HACE1, ACSL3, TRIM2, EIF3I, PTPRO, CACNA1A, TRUB1, MTURN, VTA1, FBLN7, PDIA6,
RND1, ZNF337, ZNF570, DCAF6, FAM171A2, SLC26A2, FBXO33, ENTREP3, ATP6V0A2, ARHGAP32, TMEM63B, LPCAT1, PCK1, HERC3, ENSG00000251357, KIF1B, KIF1A, PDGFRB, CEP135, PACS1, FLCN, HTR6, RNF114, INSR, SLITRK1,
ZNF704, PTPRD, NDUFV1, PTPRN2, WASL, SPOCK1, SLC2A13, NIN, TUBGCP3, ISLR, SEPTIN3, CSRP1, PPFIA4, PPIP5K2, PLD3, ECH1, QSER1, ZBTB34, SCAF8, FHIP2A, HSPA14, ERLIN2, SPRED1, LDHD, RCBTB1,
ARPC1B, ATG7, SPTBN1, ATRNL1, ZEB2, AMER2, NAV1, ATP11B, STON2, DLC1, WDR45, PRKACB, ITPR1, SOX9, GJA1, TIMM17A, AHDC1, PHC3, ULK2, RANBP10, NELFCD, VPS13B, VIP, ZYG11B, SEPTIN2,
TBC1D24, CLSTN3, SAP130, GPX4, ATG12, SERPINI1, WDR89, SFPQ, MKNK2, CSPG4, ERGIC3, MTPN, KLF12, ZFP36L1, HCFC2, TMED5, MYRF, FAT4, INTS6, RAB2A, ZBTB7A, CTTN, SHPRH, EIF2AK4, TRPC3,
EIPR1, FNDC3A, KIDINS220, NT5C1A, IPCEF1, ARIH1, COL1A2, SPRY2, TMOD1, MDH1, ABHD14A-ACY1, SMC6, LRP1B, PET117, LNPK, NUP107, SECISBP2L, SEC24C, ZNF609, VPS13A, TLK1, BTAF1, ATP5F1B, MFN2, GALK1,
XPO4, CRIM1, VWA2, RAPGEF3, DISP2, ENSG00000286001, SYNJ1, CERS6, GET3, ANKMY2, VEZF1, MTCL3, GPR83, CACNG2, MBD1, TMEM35B, FAM221A, PEX1, NFIA, ITM2B, HIPK1, USP47, RMP64, ENSG00000262304, MAT2A,
NAV2, OGFOD1, SNAP23, C11orf87, PRUNE2, NAA16, SAMD4A, SORT1, C2CD2L, MBNL1, CLSTN1, ACAP2, TAF1L, TMOD2, EIF3K, THRA, SMARCC2, ZC3H12C, C1QL3, LRRC4, PANK3, TAF6, DDX56, NECAB1, TOX4,
RNF214, PRICKLE2, ORC5, RUSC1, PPP3CB, TNFRSF21, DCAF5, MYEF2, RAB11FIP4, C2orf81, SPRED2, RBM3, UBE2O, APC, STAT6, VPS50, EBLN2, ARHGEF3, ZKSCAN1, GABRB3, CDV3, PPP1CC, CDIPT, SENP3-EIF4A1, MYCBP2,
ENDOD1, R3HDM2, ADAR, SLC24A3, ANKH, ATPAF1, CACNA1G, EPHA4, KLC1, SLC27A3, INPP5F, DAGLB, KDM3A, TRAPPC12, PTPN11, ETNK1, SORL1, NUP153, GAS7, RIC1, MAGEE1, TRIL, AS3MT, ENOX1, CORO1C,
PLCB1, GNS, MON1B, RASGEF1B, DOCK3, ATL2, CIAPIN1, PUM2, SLC30A1, EFHD2, BRINP1, USP24, EXOSC10, SCN1A, PDGFA, FAM117B, PTPN21, FAM177A1, ELAVL3, LCMT1, ECHS1, SLF2, PTPRK, PCDH11Y, PDZD8,
CBX6, GPR34, VCP, ATXN1, TIGD6, SMG6, TBCEL, ATP6V1F, DET1, ARHGAP20, ATXN2, ZNF12, METTL3, TOPBP1, NEDD4L, ATP1B3, KCTD16, KDM4A, NR3C1, SFXN5, NMI, SCAI, ENSG00000173867, RNF213, NRXN3,
BEST3, GRIA2, ADCY9, YTHDF1, BNIP2, SNX25, LMO7, ENSG00000271741, ZNF354B, MBTPS2, PTPN4, TGFBRAP1, KBTBD6, SERINC3, MTCL2, GPS1, ALMS1, PLOD2, UBE2Z, BAP1, POLR2B, ABHD18, HS2ST1, ATF7IP, PSAP,
KBTBD7, TRIAP1, SOX10, HACD3, ENC1, PPP1CB, DRP2, CRYZ, UBE2E1, MAPK8IP3, DNAJC6, CPE, NBN, CCDC66, RB1CC1, OGT, WNK1, CRKL, CAND1, GRK2, TSC2, KLHL7, MAP1A, TSPYL2, VPS35L,
PABPC4, FN1, ERC2, CCDC186, SMG1, ENSG00000256206, ZER1, SAMTOR, NELFB, HNRNPUL2-BSCL2, ATM, PFAS, UBXN7, NFS1, SGTA, MAP4K4, RYR2, TUFM, LAMB2, NEXMIF, VPS16, CD200, OR3A2, CDK14, ELAVL2,
DST, LRRC7, EPN1, ENSG00000268279, NUP155, NR2F1, KCNQ2, DIXDC1, ARL1, SREK1, ENSG00000286235, RSRP1, AHCTF1, CERK, MAGI1, SLC4A10, TCP11L1, SYT7, ARF6, PDE10A, FLT1, LEMD2, BAIAP3, NR2C2, CLN8,
HMGXB4, DPH1, FMN2, AHCYL2, SORCS2, OXCT1, PPM1L, PPP1R16B, NKD2, PIN1, TLN2, ENSG00000289027, TCF7L2, R3HDM1, KHDC4, CRBN, ENPP2, NOC2L, ARID2, KHDRBS2, ANKRD33B, EPS15L1, LRRTM4, ENSG00000289720, GFM1,
RASGRF2, SETD5, CALM3, ENSG00000283761, CASD1, LSM14A, PPFIA2, PHLPP1, SLC12A2, MTHFD1, GADD45A, RHPN1, PGRMC2, GRIN2A, PRKDC, SIPA1L1, DHRS1, HCN1, CLOCK, CAMSAP2, MCM4, DDX6, TMEM132A, TENT2, WWP2,
FOXO3B, HSPA1B, MARCKS, DENND4A, MXI1, SDE2, UBN2, FIG4, PTCD3, BLTP2, PROX1, HNRNPM, FOXO3, DPYSL5, BCL9L, KMT2A, MRPL3, PCNX3, RNF40, FYN, PDS5A, TBL1XR1, PLIN2, RGS4, MAPK3,
NSF, REEP1, NEFM, RBCK1, ARFGEF2, FBXO7, TMEM25, NR4A3, RASGRP3, AMOTL1, RLIM, NELL1, NTPCR, NCOA3, TTLL7, TANC2, WDR13, SRBD1, FAM162B, USP28, KANK3, LRP1, ID2, LARP4, GTF2A1,
FXN, TYW3, RNH1, ARID4B, CGNL1, KIF21A, ARSB, LONRF2, PIP4P1, RANGAP1, ENSG00000267618, PDCD2L, ZMYM2, ADGRF5, MAN1B1, PHYHIP, RPL5, TMEM263, KCNQ3, CALM1, COL24A1, ENSG00000285982, PEF1, TIA1, ARHGAP12,
SIRPA, FUT9, SPRY4, AK3, GGA2, PDCD4, TNR, GAB1, SAFB2, ZNF462, MAOB, WDTC1, FAM193A, STOX1, CCPG1, DIDO1, NPPC, USP11, SEL1L, TNIK, GPM6B, DCAF1, APBB3, HINT3, EXOC6,
AKAP5, SP4, ZC3H8, CHRM1, LRRC8A, NBR1, PPP1R9A, CEP350, EIF4G2, KIF5A, FOXG1, PPP1R10, SNPH, ENOPH1, NFAT5, DISP3, MAG, MAP1S, ZBTB16, SORCS3, PDK2, TSHZ2, CLINT1, FAM3A, RGS7BP,
ZNF385D, ABCG2, WWTR1, CPEB3, RAB22A, PTK2B, KPNA6, ANKLE2, WIPI1, TRPS1, ENSG00000249967, CSMD1, ATF2, ACOX1, PTEN, LGR4, URB2, WASHC4, SHANK1, RBM14, GABRG2, TRMT112, TMEM245, VPS41, ADGRB3,
PHLDA1, YME1L1, VPS35, TOP1, AHCYL1, SPAG9, ZNF503, NECAB3, SLC33A2, GRK6, TENM2, POMGNT2, ATP2B4, BDP1, TCFL5, YPEL3, VPS13C, HDAC3, PPIA, IP6K1, MGA, AJAP1, SSRP1, CSF1R, KCNN2,
TOGARAM1, PHTF1, SLC71A1, ACLY, KCNG1, ARFIP1, BBS2, PPP2R5E, G3BP2, BSN, CCDC22, HAPSTR1, SKIL, TNKS, TXLNG, CAP1, ENTPD3, TUBB4B, DOCK1, ADGRL1, TAF4, KDM5C, CTNNA3, KLHL20, POMT1,
EEF2, HDAC6, PRRC2B, LRRC57, DBN1, LRP6, UBR1, ADORA2B, NPC1, NCALD, SYS1-DBNDD2, SNTG1, STRN, GSK3A, SPTAN1, ENO2, MAPKAPK2, GALNT13, MED13, TXNDC16, SNAPC1, SDHA, ADAMTS19, PXK, HNRNPL,
CREG2, HNRNPUL1, PTCHD1, PAQR8, CNOT6L, NUDT3, OVCA2, SCN2A, FAM120A, CNTN1, AGO1, AGL, TPR, ZNF426, ZFR, DENND5B, CPSF7, SFXN3, ERI3, STAMBP, NCOA6, ELMOD2, BTG1, MIF, ACACA,
LRRTM2, SETX, LPAR1, WDR17, POLK, BCOR, AGFG2, ZNF292, PRTG, ALDH9A1, BOD1, ANO4, CORO2B, SUPT6H, RPL37, SLC25A29, GREB1L, YTHDC2, ENSG00000291313, ARCN1, UHMK1, APLP2, MAN2A2, PLXNA1, PARP4,
GOLGA4, TRHDE, ARRB1, BIRC6, PRORP, RANBP17, GABRB1, CHGA, PGBD1, PHF20, VAPA, C3, SF3B1, KPNA3, MED23, TTPAL, DNAJC13, C1orf115, PHF5A, SEC23B, DENND1B, TMTC4, MAGI2, PLS3, ACTR3,
NT5C2, ZNF536, CPSF2, ENSG00000267561, KIAA1549L, AARS1, PLEC, CMTR1, EFCAB14, PPP2R2C, THADA, PHF3, SLCO4A1, HOMEZ, CACNG7, MAST3, MICAL2, DEDD2, TENM3, CCDC88A, STAM, UBQLN4, CADPS, FAM228B, EEF1G,
FMNL2, RAPGEF5, KAT8, CSTF2T, THRB, EXTL3, MACF1, KIAA0930, PCDHB10, TRAM1, REPS2, CERCAM, BMS1, PRKCE, TERF1, ATP1A2, MAP2K4, SUMO2, ZBTB41, SGIP1, TRPC5, FERMT2, BKGD, CEP70, ENSG00000291240,
KCNH8, RASAL1, SMAD6, MAPK6, ANK2, BCKDHA, MYO18A, NAMPT, RASA1, TTBK2, RHOU, MAPRE3, ADGRL2, FUS, DHX30, P3R3URF-PIK3R3, TASOR2, WDR11, NF1, HSPA4, CRNKL1, DUSP1, PHKB, EHMT2, NAAA,
ENSG00000255330, RABEP1, FOXRED1, ANKRD40, ATP1A1, CUL4A, TIMCC, GNAI2, PPFIBP1, MAS1, GIGYF1, CLPTM1L, BCL6, ING1, SETD2, SLC25A32, RABGAP1L, CHD2, DYNC1H1, NSUN2, BCL2L2-PABPN1, GABBR1, MPP2, HSD17B10, DMWD,
ACVRL1, WASF3, FBXO28, BIVM, TBC1D9, ZDBF2, LMTK2, LZTR1, CRY2, NDUFAB1, ATR, SERINC1, USP19, MSH2, RPS5, CEP120, SART3, IRS2, SLC9A1, CDS1, HECTD4, CYP51A1, LRTM2, EIF4A1, ELAVL4,
THSD1, CEP170, CNDP1, RNF8, NUDT12, OGFRL1, CRHR2, TCERG1, EPHX1, ARID1B, TRPC4AP, CCNY, OSBPL11, SBF2, TDRD1, RIOK3, NEDD9, CHMP4B, GNPDA1, EFEMP1, HIVEP2, L2HGDH, FOXK2, AP3M2, RPGRIP1L,
PCDH9, ENSG00000288053, BTBD6, RNF216, YY1, JKAMP, SUPT4H1, NSG1, PDZD4, CHMP1B, SLC16A7, SNX24, DDB1, INAFM2, MEN1, ACOT8, FRYL, ATE1, HNRNPC, PAPOLA, RORA, SCAPER, CIT, GMNN, CACNA2D2,
PAF1, ASTN1, TIMP1, DMXL2, HRH1, SEZ6L, BTBD7, HEATR6, FAR1, GPR75, NOTCH1, ARHGAP19-SLIT1, NDRG4, GSS, THSD7A, KIF13A, ATL3, CLVS2, PIKFYVE, TSC1, SLAIN2, CHTOP, GBF1, SLAIN1, ENSG00000285897,
EMC7, AGO4, PPP2R2A, AFDN, GRIN2B, YTHDF3, LRRTM3, DPP9, GLDN, PRKAA1, ENAH, LEPR, F3, FAM222B, VHL, RAB21, KIF5C, ADCY1, TRIM33, DCLK1, NIPSNAP3A, SERP1, NRIP1, TXNIP, TRAPPC2L,
CDH10, STRBP, SPTBN2, ACSL5, WDR45B, UBE2E2, EHMT1, SV2A, SALL1, PLCXD2, GLG1, PTPRE, TMEM167A, SLITRK4, LRRC8D, KBTBD11-OT1, RBFOX1, HGSNAT, ALDH1L1, CCKBR, RIOX1, STARD4, TP53BP1, SEZ6, NFIL3,
MAP2, CHERP, TBR1, SAMHD1, SHANK2, ETV3, XPO1, SCN8A, TNPO1, NRXN1, FAR2, MRTFB, LDLRAD4, BORCS7-ASMT, GABRB2, ARFIP2, PKP4, TRAPPC8, ZFYVE9, ATRN, BMP7, RNF113A, HAP1, PSAT1, ZNF460,
BACE1, UTRN, MARS1, TNRC6B, KCNC1, DYNLRB1, SMAD7, USP33, TMUB2, PSMD10, NSD3, IPO8, POLR3A, KCNV1, ZHX3, STIM1, RHOH, CYP46A1, ARPC1A, LRRC8B, TPP2, PIK3C2B, SHPK, GPR180, MTX3,
SLC44A5, ELL2, RERE, ABHD14A, SMCHD1, SUPT16H, SH3GL3, RIMS2, ARID1A, ASCC3, UTS2R, SLITRK3, RBBP4, STT3B, SSH2, PCLO, SEPTIN11, ZDHHC17, RNF169, NDRG3, PCDH8, PTBP3, TSC22D2, SPRY1, BMI1,
MAP4, SIN3A, AHNAK2, SELENOO, TFIP11, PLCB2, UBE3C, TSSC4, GOLM1, CCSER1, LRP12, PABPN1, ENSG00000256500, ZBTB1, ZNF76, GAB2, ETF1, GLIPR1, BMPR2, SYNE2, PPP1R12A, SEPTIN4, CHD9, RDH14, PLXNA4,
LMBR1, KLC4, MSH6, BRD8, TGFBR3, FAM120C, GJC1, GPAA1, XPO6, NCAM2, CRACD, RNF128, PGM2L1, RUSC2, FBXW2, BCL7A, XPA, ATP5F1A, EEF2K, POLE3, UBE2D1, ACTN4, ITGAV, FGFR2, EPHA7,
QKI, C5orf24, NKX2-2, PIK3R3, CPSF1, LEPROTL1, FHIP1B, TSPAN13, ARHGAP26, POP7, GUCY1B1, TMEM9B, MT-ND5, RNF130, NFIX, MIEN1, AMMECR1L, NUP160, MEF2C, PCF11, ENSG00000285542, TMSB4X, ENSG00000258790, SLIT1, SEC16A,
NCAM1, UVRAG, CUL3, CDH13, STAT3, LONP2, CUTA, PLSCR4, ITGB8, PSMD3, CPNE2, MAPK1, VWA8, YTHDF2, DMD, KAT6B, MEIS2, RIN2, DLG2, TAF15, MOSPD1, ZCCHC8, PPP2CB, HDAC4, ECSIT,
RAD50, COG6, DGCR2, RSF1, ARHGAP1, RFFL, RAB3C

Targets supported by Luciferase Reporter Assay (1):
CD276
